cellular response to molecule of fungal origin
Rattus norvegicus, Gene Ontology annotations

Any process that results in a change in state or activity of a cell (in terms of movement, secretion, enzyme production, gene expression, etc.) as a result of a stimulus by molecules of fungal origin such as chito-octamer oligosaccharide.

Identifier: GO:0071226
Synonyms: cellular response to fungus associated molecule
Parent terms: is a response to molecule of fungal origin; is a cellular response to biotic stimulus
Aspect: biological process
Evidence codes: IDA direct assay; IEA electronic annotation; ISO sequence orthology; ISS sequence or structural similarity

Genes annotated directly (5):
- Btk (Bruton tyrosine kinase): involved in, IDA PMID:10744701
- Clec7a (C-type lectin domain containing 7A): involved in, IEA; ISO
- Klrh1 (killer cell lectin-like receptor subfamily H, member 1): involved in, IEA
- Scimp (SLP adaptor and CSK interacting membrane protein): involved in, ISO
- Syk (spleen associated tyrosine kinase): involved in, ISS; ISO
